Organism: Mus musculus
Source: Enrichr library MGI Mammalian Phenotype Level 4 2024
Set type: genes associated with a phenotype
Resource: http://www.informatics.jax.org/

Genes (30):
- Atm (ataxia telangiectasia mutated)
- Sirt1 (sirtuin 1)
- Apbb1 (amyloid beta precursor protein binding family B member 1)
- Trp53bp1 (transformation related protein 53 binding protein 1)
- Sirt6 (sirtuin 6)
- Lig4 (ligase IV, DNA, ATP-dependent)
- Rnf7 (ring finger protein 7)
- Mdc1 (mediator of DNA damage checkpoint 1)
- Scai (suppressor of cancer cell invasion)
- Rif1 (replication timing regulatory factor 1)
- Prap1 (proline-rich acidic protein 1)
- Tsnax (translin-associated factor X)
- Nbn (nibrin)
- Mc1r (melanocortin 1 receptor)
- Tyr (tyrosinase)
- Usp4 (ubiquitin specific peptidase 4)
- Ing1 (inhibitor of growth family, member 1)
- Mta1 (metastasis associated 1)
- Mre11a (MRE11A homolog A, double strand break repair nuclease)
- Trp53 (transformation related protein 53)
- Paxip1 (PAX interacting (with transcription-activation domain) protein 1)
- Xrcc5 (X-ray repair complementing 5)
- Pml (promyelocytic leukemia)
- Fancd2 (Fanconi anemia, complementation group D2)
- Rnf168 (ring finger protein 168)
- Smc1a (structural maintenance of chromosomes 1A)
- Xrcc6 (X-ray repair cross complementing 6)
- Prkdc (protein kinase, DNA activated, catalytic polypeptide)
- Cyren (cell cycle regulator of NHEJ)
- Mdm2 (MDM2 proto-oncogene)

Gene list: Increased Cellular Sensitivity To Ionizing Radiation MP:0004227
